# hypoosmotic shock hypersensitive WBPhenotype:0000554

Organism: Caenorhabditis elegans
Source: WormEnrichr library Phenotypes WormBase 2018
Set type: genes associated with a phenotype

Genes (21):
clp-1, asp-1, cpl-1, unc-74, cpr-1, clp-10, cyp-31A2, unc-50, srp-5, unc-38, cpr-3, bec-1, asp-4, cyp-31A3, asp-3, unc-29, tra-3, cpr-6, cpz-2, srp-6, unc-63
